Kinase: MAPKAPK3 (MAPK activated protein kinase 3)
Species: Homo sapiens
Database: KEA3, STRING library
Content: functional partners from STRING

Associated proteins (475):
A1BG-AS1, A3GALT2, ABCC4, ABHD6, ABO, ACBD3, ACVR2B, ADORA1, AGBL4, AGO1, AGO3, AGO4, AKR7A2, AKT1, AKT2, AKT3, ALDH1A1, AMD1, AMDHD2, AMIGO2, ANK3, ANKRD39, AP3S1, ARHGDIB, ARVCF,
ATF1, ATF2, ATF4, ATG14, ATG7, ATP6V0E1, ATP7A, AURKA, AURKB, AURKC, AVIL, BAG1, BCAR3, BCKDK, BCR, BECN1, BLK, BMI1, BNIPL, BORA, BRAF, BSN, C1orf141, C3orf18, CAB39,
CAB39L, CAMK2A, CAMK2D, CAMK2G, CAMK2N2, CAPZA1, CARD18, CASP3, CASP8, CBX2, CBX4, CBX6, CBX8, CCDC43, CCKAR, CCNC, CD40, CD80, CD86, CDC25B, CDC25C, CDC42, CDK1, CDK10, CDK14,
CDK15, CDK16, CDK17, CDK18, CDK2, CDK3, CDK4, CDK5, CDK6, CDK7, CDK9, CDKL1, CDKL2, CDKL4, CDKN2A, CDKN2D, CEBPA, CERS2, CHEK1, CHKB, CISH, CLDN17, CLIC4, CLK2, COL6A3,
COL6A6, COTL1, COX7A1, CPSF4, CREB1, CREB5, CSK, CSNK1A1L, CSNK1D, CSNK2A1, CSNK2A2, CTDP1, CTDSP1, CTDSPL, CTNNB1, CTSE, CUL7, CXCL8, CYB561D2, DAP, DAXX, DAZL, DEGS1, DGKE, DGKG,
DHX16, DNAJA2, DNAJB6, DOCK3, DUSP1, DUSP3, DUSP4, DYNLT2B, EDAR, EEF2, EEF2K, EGFR, EIF2D, EIF4E, EIF4G1, EIF4G2, ELAVL1, EMC7, ENO1, EPO, EPOR, ERC2, FADD, FAM171A1, FASLG,
FASTKD4, FERD3L, FGFBP1, FGFR4, FHL5, FRK, FRMD4B, FRRS1, FSCN1, FSCN2, FYN, FZD5, GBGT1, GLIPR2, GLT6D1, GLYCTK, GRPEL1, GSK3B, H2AB1, H2AC14, H2AC20, H2AC6, H2AC7, H2AJ, H2AX,
H2AZ1, H2AZ2, H2BC1, H2BC11, H2BC12, H2BC12L, H2BC13, H2BC14, H2BC15, H2BC17, H2BC21, H2BC3, H2BC5, H2BC9, HCK, HERC3, HFE, HHLA2, HIVEP3, HNRNPA0, HNRNPLL, HRAS, HSPB1, HSPB2, HSPB3,
HYAL1, HYAL2, HYPK, IFNG, IL1A, IL1B, IL20RB, IL2RA, IL6, IMPG2, IRAK1, IRAK4, ISCU, ITGB8, ITPKB, JKAMP, JUN, KDR, KIF2C, KLF9, KRAS, LAMC2, LAPTM4B, LCK, LENEP,
LFNG, LGALS4, LRRC2, LSP1, LVRN, LYN, MADD, MALL, MAP2K1, MAP2K2, MAP2K3, MAP2K4, MAP2K5, MAP2K6, MAP2K7, MAP3K10, MAP3K11, MAP3K12, MAP3K13, MAP3K21, MAP3K7, MAP3K8, MAP3K9, MAPK1, MAPK10,
MAPK11, MAPK12, MAPK13, MAPK14, MAPK15, MAPK3, MAPK4, MAPK6, MAPK7, MAPK8, MAPK9, MAPKAPK2, MAPT, MAX, MEF2A, MEF2C, MKNK1, MKNK2, MLLT6, MOS, MOV10, MPP2, MRPS21, MST1, MST1R,
MTRF1L, MYC, MYCBP2, MYH15, MYLK4, MYO10, MYOZ3, NCK1, NCK2, NDST3, NECTIN2, NEK2, NEK3, NEK4, NEK6, NEK7, NELFE, NF1, NFAT5, NFKBIE, NHSL1, NID2, NIM1K, NOS1, NPRL2,
NR3C1, NRAS, NT5M, NUAK1, NUAK2, OR6K3, OXSR1, PAK1, PAK2, PAK3, PAK4, PALS2, PBK, PCDHA8, PCNP, PDCD1LG2, PDIK1L, PEAK1, PFKL, PFKM, PHC1, PHC2, PHC3, PHF7, PHKG1,
PI3, PIM1, PIM2, PIM3, PINK1, PKMYT1, PLA2G4E, PLAAT2, PLCXD2, POLR1A, POTEH, PPM1A, PPM1M, PPRC1, PRF1, PRKAA1, PRKAA2, PRKACA, PRKACB, PRKAG1, PRKX, PRSS12, PSAT1, PSKH1, PSMA2,
PSME3IP1, PTK6, PTK7, RABEP2, RAC2, RAD21, RAD21L1, RAET1L, RAP1GDS1, RASGRP1, RASGRP4, RASL11B, RBM15B, RCSD1, REC8, RHEX, RILPL2, RING1, RIPK2, RIPK3, RLIG1, RMND5B, RNASET2, RNF141, RNF2,
ROCK1, RPS6, RPS6KA1, RPS6KA5, RPS6KB1, RPS6KB2, RUBCN, RXRA, SART3, SBK2, SBNO2, SEMA3B, SEMA3F, SGK1, SGK2, SGK3, SH3BP5L, SIDT1, SLC12A7, SLC24A5, SLC25A24, SLC25A5, SLC33A2, SLIRP, SMN1,
SMYD2, SNX13, SOD1, SPAG17, SPAM1, SPATA45, SPRR1B, SRC, SRF, SRRT, ST8SIA2, STAT1, STAT5A, STK11, STK16, STK17B, STK24, STK25, STK26, STK3, STK32A, STK32B, STK32C, STK38, STK39,
STK4, STX2, SULT1A1, TAB1, TCEA1, TCF3, TCN1, TCP1, TEN1-CDK3, TGFBR2, THAP12, TK2, TLR2, TLR4, TMEM89, TMOD4, TNF, TNK2, TNRC6A, TNRC6B, TNRC6C, TOR4A, TP53, TRAF6, TRIM55,
TRIP11, TRIP12, TSC2, TSLIG3A, TSLIG3B, TSLIG3C, TSSK1B, TSSK2, TSSK4, TTN, TULP3, TXNL1, UBE2J2, UBLCP1, UVRAG, VEZF1, VIL1, VILL, VRK2, WWP1, YARS2, ZDHHC3, ZFP36L1, ZSCAN10, ZYX
